# regulation of postsynaptic neurotransmitter receptor internalization

Organism: Danio rerio
Source: Gene Ontology annotations
Aspect: biological process
Evidence codes: IBA biological aspect of ancestor

Any process that modulates the frequency, rate or extent of endocytosis of neurotransmitter receptor at the postsynapse.

Genes annotated directly (3):
- iqsec3a (IQ motif and Sec7 domain ArfGEF 3a): involved in, IBA
- iqsec3b (IQ motif and Sec7 domain ArfGEF 3b): involved in, IBA
- rnf216 (ring finger protein 216): involved in, IBA

Identifier: GO:0099149
Synonyms: regulation of postsynaptic neurotransmitter receptor endocytosis
Parent terms: is a regulation of receptor internalization; is a regulation of biological quality
Regulates: regulates postsynaptic neurotransmitter receptor internalization
